malate transmembrane transport
Dictyostelium discoideum, Gene Ontology annotations

A process in which a malate ion is transported across a membrane.

Identifier: GO:0071423
Synonyms: malate membrane transport; transmembrane malate transport
Parent terms: is a malate transport; is a carboxylic acid transmembrane transport
Aspect: biological process
Evidence codes: IBA biological aspect of ancestor

Genes annotated directly (1):
- ucpC (mitochondrial 2-oxoglutarate/malate carrier protein): involved in, IBA
